# TG(20:3(5Z,8Z,11Z)/20:3(5Z,8Z,11Z)/20:2n6)

Organism: Homo sapiens
Source: Harmonizome dataset HMDB Metabolites of Enzymes
Set type: metabolite
Association: protein-metabolite associations by manual literature curation
Measurement: association by literature curation

Genes (34):
LIPA, P4HB, CPT1A, APOA4, MOGAT3, LIPC, PLB1, LIPG, CD36, DGAT1, APOE, APOC3, LIPF, MGLL, SLC27A1, LPL, CEL, PNLIPRP1, CPT1B, PNPLA4, LIPE, CPT2, DGAT2, PNLIPRP2, MOGAT1,
CES1, MTTP, APOA1, CETP, MOGAT2, APOA5, PNPLA3, PNLIP, APOB

Link: http://www.hmdb.ca/metabolites/HMDB51090
